Organism: Homo sapiens
Source: DGIdb

Targets (7):
- ESR1 (estrogen receptor 1): DTC
- AR (androgen receptor): DTC
- RORC (RAR related orphan receptor C): DTC
- HSP90AA1 (heat shock protein 90 alpha family class A member 1): DTC
- ATAD5 (ATPase family AAA domain containing 5): DTC
- CYP3A4 (cytochrome P450 family 3 subfamily A member 4): DTC
- HSP90AB1 (heat shock protein 90 alpha family class B member 1): DTC

Compound: ZERANOL
